Organism: Bos taurus
Source: Gene Ontology annotations
Aspect: biological process
Evidence codes: IEA electronic annotation

Genes annotated directly (1):
- TGM2 (transglutaminase 2): involved in, IEA

GO term: negative regulation of endoplasmic reticulum calcium ion concentration
Any process that decreases the concentration of calcium ions in the endoplasmic reticulum.
Identifier: GO:0032471
Synonyms: endoplasmic reticulum calcium ion concentration reduction; ER calcium ion concentration reduction; reduction of calcium ion concentration in endoplasmic reticulum; reduction of calcium ion concentration in ER; reduction of endoplasmic reticulum calcium ion concentration; reduction of ER calcium ion concentration
Parent terms: is a endoplasmic reticulum calcium ion homeostasis
